# VALPROIC ACID

Organism: Homo sapiens
Source: Probes & Drugs

Targets (51):
- ABAT (4-aminobutyrate aminotransferase): inhibitor
- ACADSB (acyl-CoA dehydrogenase short/branched chain): inhibitor
- ADRA1A (adrenoceptor alpha 1A): biochemical pActivity 5.96
- AKR1A1 (aldo-keto reductase family 1 member A1): biochemical pActivity 4.3
- AKR1B1 (aldo-keto reductase family 1 member B): biochemical pActivity 4.25
- AKR1B7: biochemical pActivity 4.25
- ALDH5A1 (aldehyde dehydrogenase 5 family member A1): inhibitor; drug target
- CD274 (CD274 molecule): degrader
- CHRM1 (cholinergic receptor muscarinic 1): biochemical pActivity 6.07
- CHRM3 (cholinergic receptor muscarinic 3): biochemical pActivity 5.89
- CYP3A4 (cytochrome P450 family 3 subfamily A member 4): biochemical pActivity 5.8
- DRD3 (dopamine receptor D3): biochemical pActivity 5.33
- GSK3A (glycogen synthase kinase 3 alpha): inhibitor
- HDAC1 (histone deacetylase 1): inhibitor; biochemical pActivity 4.4
- HDAC10 (histone deacetylase 10): inhibitor
- HDAC11 (histone deacetylase 11): inhibitor
- HDAC2 (histone deacetylase 2): inhibitor; biochemical pActivity 4.21
- HDAC3 (histone deacetylase 3): inhibitor
- HDAC4 (histone deacetylase 4): inhibitor
- HDAC5 (histone deacetylase 5): inhibitor
- HDAC6 (histone deacetylase 6): inhibitor
- HDAC7 (histone deacetylase 7): inhibitor
- HDAC8 (histone deacetylase 8): inhibitor
- HDAC9 (histone deacetylase 9): inhibitor
- HGF (hepatocyte growth factor): inhibitor
- HRH1 (histamine receptor H1): biochemical pActivity 7.0
- HTR2A (5-hydroxytryptamine receptor 2A): biochemical pActivity 6.78
- HTR2C (5-hydroxytryptamine receptor 2C): biochemical pActivity 4.96
- NFKB1 (nuclear factor kappa B subunit 1): biochemical pActivity 5.55
- NPSR1 (neuropeptide S receptor 1): biochemical pActivity 7.7
- ODC1 (ornithine decarboxylase 1): degrader
- OGDH (oxoglutarate dehydrogenase): inhibitor
- PPARA (peroxisome proliferator activated receptor alpha): agonist
- PPARD (peroxisome proliferator activated receptor delta): agonist
- PPARG (peroxisome proliferator activated receptor gamma): agonist
- SCN10A (sodium voltage-gated channel alpha subunit 10): inhibitor
- SCN11A (sodium voltage-gated channel alpha subunit 11): inhibitor
- SCN1A (sodium voltage-gated channel alpha subunit 1): inhibitor
- SCN1B (sodium voltage-gated channel beta subunit 1): inhibitor
- SCN2A (sodium voltage-gated channel alpha subunit 2): inhibitor
- SCN2B (sodium voltage-gated channel beta subunit 2): inhibitor
- SCN3A (sodium voltage-gated channel alpha subunit 3): inhibitor
- SCN3B (sodium voltage-gated channel beta subunit 3): inhibitor
- SCN4A (sodium voltage-gated channel alpha subunit 4): inhibitor
- SCN4B (sodium voltage-gated channel beta subunit 4): inhibitor
- SCN5A (sodium voltage-gated channel alpha subunit 5): inhibitor
- SCN7A (sodium voltage-gated channel alpha subunit 7): inhibitor
- SCN8A (sodium voltage-gated channel alpha subunit 8): inhibitor
- SCN9A (sodium voltage-gated channel alpha subunit 9): inhibitor
- SLC6A3 (solute carrier family 6 member 3): biochemical pActivity 5.3
- TSHR (thyroid stimulating hormone receptor): biochemical pActivity 4.4
